GO term: histone H2AT120 kinase activity
Species: Rattus norvegicus
Database: Gene Ontology annotations
Description: Catalysis of the reaction: histone H2A-threonine (position 120) + ATP = histone H2A-phosphothreonine (position 120) + ADP. This reaction is the addition of a phosphate group to the threonine residue at position 120 of histone H2A.
Identifier: GO:1990244
Synonyms: histone H2A-T120 kinase activity; histone H2AS120 kinase activity; histone kinase activity (H2A-T120 specific); histone threonine kinase activity (H2A-T120 specific)
Parent terms: is a protein serine/threonine kinase activity; is a histone H2A kinase activity
Aspect: molecular function
Evidence codes: ISO sequence orthology

Genes annotated directly (1):
- Dcaf1 (DDB1 and CUL4 associated factor 1): enables, ISO
